Organism: Rattus norvegicus
Source: Rat Genome Database disease ontology annotations
Evidence codes: ISO sequence orthology

Genes annotated directly (1):
- Jph1 (junctophilin 1): ISO from OMIM; ISO from ClinVar PMID:25741868

Disease: congenital myopathy 25
A congenital myopathy characterized by prominent facial, ocular, and bulbar features that has material basis in homozygous mutation in the JPH1 gene on chromosome 8q21.
Identifier: DOID:0061256
Synonyms: CMYO25
Parent terms: is a autosomal recessive disease; is a congenital myopathy
